methylmalonic acidemia cblB type
Rattus norvegicus, Alliance of Genome Resources disease annotations

A methylmalonic acidemia characterized by autosomal recessive inheritance, defects in the synthesis of AdoCbl, vitamin B12 therapy responsiveness and that has material basis in homozygous or compound heterozygous mutation in the MMAB gene on chromosome 12q24.

Identifier: DOID:0060743
Synonyms: cblB methylmalonic acidemia; cobalamin B disease; MACB; methylmalonic aciduria cblB type; methylmalonic aciduria, vitamin B12-responsive, due to defect in synthesis of adenosylcobalamin--cbl B; methylmalonic aciduria, vitamin B12-responsive, due to defect in synthesis of adenosylcobalamin, cblB complementation type
Parent terms: is a methylmalonic acidemia
Evidence codes: IEA electronic annotation

Associated genes (1):
- Mmab (metabolism of cobalamin associated B): implicated via orthology, IEA based on MMAB (Hsa)
